microRNA set: RPL41
Species: Homo sapiens
Database: miEAA, NPInter mature

microRNAs (22):
hsa-miR-139-3p, hsa-miR-185-3p, hsa-miR-216a-3p, hsa-miR-219a-5p, hsa-miR-221-3p, hsa-miR-302a-3p, hsa-miR-302b-3p, hsa-miR-302d-3p, hsa-miR-302e, hsa-miR-370-3p, hsa-miR-372-3p, hsa-miR-373-3p, hsa-miR-4306, hsa-miR-4644, hsa-miR-4782-5p, hsa-miR-493-5p, hsa-miR-520a-5p, hsa-miR-520b-3p, hsa-miR-520c-3p, hsa-miR-520d-5p, hsa-miR-520e-3p, hsa-miR-582-3p
